Organism: Homo sapiens
Source: Harmonizome dataset GeneRIF Biological Term Annotations
Set type: biological term
Association: gene-biological term associations from literature-supported statements describing functions of genes
Measurement: association by literature curation

Genes (1086):
ABCA1, ABCA4, ABCA7, ABCB1, ABCB11, ABCC1, ABCC11, ABCC2, ABCC8, ABCG2, ABCG8, ABL1, ABO, ACE, ACKR1, ACTN3, ACVRL1, ADA, ADAM12, ADAM33, ADCY10, ADH1B, ADH1C, ADIPOQ, ADIPOR2,
ADM, ADORA2A, ADRA2B, ADRB2, ADRB3, ADSL, AEBP1, AFP, AGER, AGT, AGTR1, AHRR, AIP, AK7, AKAP14, AKT1, ALAD, ALB, ALDH2, ALDOB, ALK, ALOX5, AMELY, AMER1, AMPD1,
ANK3, ANKK1, ANO3, ANXA2, ANXA5, AOC1, APC, APEX1, APLNR, APOA1, APOA5, APOB, APOBEC3B, APOBEC3F, APOC3, APOE, APP, AQP4, AR, ARSA, AS3MT, ASMT, ASPM, ASPN, ASXL1,
ATF3, ATG16L1, ATM, ATP10A, ATP7B, ATXN10, ATXN2, ATXN3, ATXN7, ATXN8OS, AURKA, AURKC, AVPR2, AXIN2, AZF1, BAG1, BAX, BBC3, BBS10, BBS2, BCAM, BCHE, BCL11A, BCL2, BCL2L1,
BCL3, BCL6, BCR, BDKRB2, BDNF, BEST1, BHLHE41, BIRC5, BLM, BLMH, BMPR2, BRAF, BRAP, BRCA1, BRCA2, BRDT, BTNL2, BUB1B, C1QBP, C3, C4A, C9orf72, CADM1, CALHM1, CALR,
CAPN10, CARD11, CASP3, CASP8, CASQ2, CASR, CAT, CATSPERZ, CBL, CBS, CCDC6, CCK, CCL11, CCL2, CCL22, CCL23, CCL4L1, CCL4L2, CCL5, CCM2, CCND1, CCND2, CCR2, CCR4, CCR5,
CCR7, CD19, CD200, CD209, CD226, CD24, CD247, CD27, CD274, CD28, CD34, CD38, CD4, CD40, CD40LG, CD44, CD5, CD86, CD8A, CDA, CDC42, CDH1, CDH13, CDH3, CDK4,
CDKN1A, CDKN1B, CDKN2A, CDKN2B, CDR2, CDX2, CEACAM5, CEBPA, CEL, CEP290, CETP, CFH, CFHR1, CFTR, CGA, CHAF1A, CHEK2, CHIT1, CHRNA4, CHRNA7, CKM, CKS2, CLCN1, CLEC4M, CLEC5A,
CLOCK, CLPTM1L, CNDP1, CNGA3, CNR1, COL1A1, COL1A2, COMT, COQ10A, CPB2, CPT1A, CPT2, CRABP2, CREBBP, CRP, CRYBG1, CRYGA, CRYGB, CRYGD, CSF1, CSF3R, CTAG1B, CTAG2, CTCFL, CTH,
CTLA4, CTNNB1, CTSD, CUL4B, CUX1, CX3CR1, CXCL12, CXCL16, CXCL5, CXCL8, CXCR3, CXCR4, CXCR5, CYB5R3, CYBA, CYP17A1, CYP19A1, CYP1A1, CYP1A2, CYP1B1, CYP21A2, CYP27B1, CYP2A13, CYP2A6, CYP2B6,
CYP2C19, CYP2C8, CYP2C9, CYP2D6, CYP2E1, CYP2F1, CYP2U1, CYP3A4, CYP3A5, CYP4A11, CYP4F2, CYP4V2, CYP7B1, CYSLTR1, DAPK2, DAZ1, DAZL, DBI, DCK, DCXR, DDHD2, DDX17, DDX5, DEFB1, DEFB103B,
DEFB4A, DFFB, DHCR7, DHFR, DIO2, DISC1, DKK3, DLG5, DMD, DNASE1, DNMT3A, DOK1, DOK2, DPP4, DPYD, DRD1, DRD2, DRD3, DRD4, DRD5, DSC2, DSG3, DYSF, EDAR, EGF,
EGFR, EGR2, ENG, ENO2, ENPP1, EPAS1, EPB41L3, EPCAM, EPO, ERAP2, ERBB2, ERBB3, ERCC1, ERCC2, ERCC4, ERCC5, ERCC8, ERG, ESR1, ESR2, ESRRA, ETFDH, ETV6, EWSR1, EYS,
EZH2, F11, F13A1, F2, F2R, F3, F5, F7, FABP2, FANCM, FAS, FASLG, FAT1, FBN1, FBXW7, FCER1A, FCER2, FCGR2A, FCGR2B, FCGR3B, FCGRT, FEN1, FGA, FGB, FGF8,
FGFR1, FGFR2, FGFR3, FGFR4, FGG, FHIT, FKRP, FLG, FLT1, FLT3, FLT3LG, FLT4, FMO2, FMR1, FN1, FOSL1, FOXA2, FOXC1, FOXO1, FOXP3, FPR1, FRA1H, FRA2G, FRK, FSHR,
FTO, FUS, FXN, G6PD, GABPA, GABRA1, GABRA2, GABRB1, GABRB3, GABRG2, GAD1, GAD2, GALT, GANAB, GAS2L1, GAS6, GATA2, GATA6, GBA1, GBA2, GBE1, GC, GCG, GCK, GDF15,
GGCX, GGH, GGT2P, GH1, GHR, GHRL, GJA1, GJA5, GJB1, GJB2, GJB6, GLI2, GNAQ, GNAS, GNB3, GNRH1, GNRHR, GOT2, GP1BA, GPR143, GPR50, GPX1, GPX3, GRIN3A, GSK3B,
GSTA1, GSTA3, GSTM1, GSTM2, GSTM3, GSTO1, GSTO2, GSTP1, GSTT1, GTF2H4, GUCY2D, GYPA, GYPB, GZMB, H2AX, H3-3A, HABP2, HAMP, HAVCR2, HBA1, HBA2, HBB, HBE1, HBG2, HDAC6,
HERC1, HFE, HHIP, HIC1, HIF1A, HLA-A, HLA-B, HLA-C, HLA-DPB1, HLA-DQA1, HLA-DQB1, HLA-DRA, HLA-DRB1, HLA-DRB4, HLA-DRB5, HLA-E, HLA-G, HMGA2, HMGCR, HMMR, HMOX1, HNF1A, HNF1B, HNF4A, HNMT,
HP, HPRT1, HPSE, HRAS, HSP90AA1, HSP90AB1, HSP90B1, HSPA1B, HSPA4, HSPB7, HTR1A, HTR1B, HTR2A, HTR2C, HTT, IAPP, ICAM1, ID4, IDE, IDH1, IDH2, IFIH1, IFNG, IFNGR2, IFNL3,
IGF1, IGF1R, IGF2, IGF2BP1, IGF2R, IGH, IGHA1, IGHV3-21, IKBKG, IKZF1, IL10, IL12B, IL13, IL13RA1, IL15RA, IL17A, IL17F, IL17RA, IL18, IL1A, IL1B, IL1R1, IL1RN, IL2, IL21,
IL22, IL23R, IL2RA, IL4, IL4R, IL6, IL7, IL7R, IL9, IMPDH1, INHA, INHBB, INPP5E, INS, IRF1, IRGM, IRS1, IRS2, ITGA1, ITGA2, ITGA2B, ITGA5, ITGB1, ITGB3, ITPA,
JAK2, JAK3, KCNC3, KCNH1, KCNH2, KCNJ5, KCNMB3, KCNN3, KCNQ1, KDM5C, KDR, KEAP1, KEL, KIAA1217, KIAA1549, KIF5A, KIR2DL2, KIR2DL3, KIR2DL4, KIR2DS1, KIR2DS2, KIR2DS4, KIR2DS5, KIR3DL1, KIR3DL2,
KIR3DL3, KIR3DS1, KISS1, KIT, KLF1, KLK3, KLRC2, KLRK1, KMO, KMT2A, KNG1, KRAS, KRIT1, KRT10, KRT19, L1RE1, LAG3, LAMA2, LAMB2, LCA5, LCT, LDLR, LEP, LEPR, LGALS2,
LHB, LHCGR, LIF, LILRA3, LIN28A, LIN28B, LINGO1, LIPC, LOXL1, LPIN1, LPL, LRRK2, LTA, LTO1, MAD1L1, MAFB, MAGEA1, MAGEA3, MAOA, MAOB, MAP2K1, MAP2K2, MAP3K7, MAPK1, MAPT,
MAST2, MAT1A, MBD4, MBL2, MC1R, MC2R, MC4R, MCEE, MCM5, MCPH1, MDM2, MECP2, MED12, MEFV, MEN1, MET, MFN1, MFN2, MGMT, MICA, MICB, MIF, MIR137, MIR146A, MIR155,
MIR196A2, MIR200B, MIR206, MIR21, MIR210, MIR335, MIR34B, MIR499A, MIR663A, MIR9-1, MIR9-3, MITF, MKI67, MLANA, MLH1, MMP1, MMP2, MMP3, MMP7, MMP9, MPC2, MPL, MPO, MPZ, MRC1,
MRE11, MSH2, MSH3, MSH6, MST1R, MSTN, MT-CO2, MT1E, MTAP, MTHFR, MTRR, MTTP, MUC1, MUC16, MUC4, MUC5AC, MUC5B, MUTYH, MVK, MX1, MXRA5, MYB, MYBPC3, MYC, MYCN,
MYD88, MYH1, MYH7, MYL2, MYL3, MYO6, NAT2, NBN, NCAM1, NCOA3, NEWENTRY, NF1, NF2, NFATC1, NFATC2, NFKB1, NFKBIA, NGFR, NHS, NLRP3, NME1, NMNAT1, NOCT, NOD2, NOS2,
NOS3, NOTCH1, NOTCH3, NPC1, NPHS1, NPHS2, NPM1, NPPA, NPPB, NPSR1, NPY, NQO1, NQO2, NR1I2, NR3C1, NR3C2, NR4A2, NR5A1, NRAS, NT5C2, NT5C3A, NTN1, NTRK1, NUCB2, NUP98,
OCA2, OGA, OGG1, OPN4, OPRK1, OPRM1, OTX2, OXT, PABPN1, PADI4, PAFAH1B1, PAH, PALB2, PAM, PANK2, PARK7, PARL, PARP1, PAX3, PAX5, PAX6, PAX7, PAX9, PCCA, PCSK9,
PDCD1, PDCD10, PDE11A, PDE4D, PDE7B, PDGFRA, PDGFRB, PDYN, PEA15, PECAM1, PEMT, PER3, PGF, PGR, PHGDH, PIK3CA, PINK1, PITX2, PKLR, PLA2G7, PLAT, PLAU, PLAUR, PLCE1, PLIN2,
PLN, PML, PMP22, POLB, POLE, POLG, PON1, PON2, PON3, PPARA, PPARD, PPARG, PPARGC1A, PPP2R1A, PRDM9, PREX2, PRF1, PRKDC, PRKN, PRNP, PRO2268, PROC, PROZ, PRPF31, PRSS1,
PRSS8, PSEN1, PSEN2, PSMA6, PSMB8, PSORS1C2, PTCH1, PTEN, PTGER2, PTGER4, PTGS2, PTH, PTPN11, PTPN21, PTPN22, PTPN5, PTPN6, PTPRC, PTPRS, PVT1, PYCARD, RAC1, RAC2, RAC3, RANGRF,
RARA, RARB, RASAL1, RASSF1, RASSF10, RASSF6, RB1, RBP4, RCBTB2, REEP1, RET, RETN, REV1, REXO1L1P, RFXANK, RGS2, RHCE, RHD, RHO, RHOB, RNASE3, ROBO2, ROCK1, ROS1, RP1,
RP2, RPE65, RPGR, RPL11, RPL5, RPS19, RPS26, RSF1, RTN4, RUNX1, RUNX1T1, RUNX3, RXRA, RYR2, SAA1, SCAF4, SCARB1, SCGB3A1, SCN10A, SCN1A, SCN5A, SCN8A, SCNN1A, SDHA, SDHB,
SDHD, SEC62, SEL1L, SELE, SELL, SELP, SELPLG, SERPINA1, SERPINA2, SERPINA3, SERPINB2, SERPINB5, SERPINE1, SERPING1, SERTAD1, SET, SETBP1, SFN, SFRP1, SFRP4, SFTPA1, SFTPB, SGCG, SH2B3, SHANK3,
SHBG, SHOX, SIGLEC14, SIM2, SLC14A1, SLC19A1, SLC19A2, SLC22A4, SLC22A5, SLC25A13, SLC26A4, SLC37A4, SLC3A1, SLC40A1, SLC45A2, SLC5A5, SLC6A3, SLC6A4, SLC6A8, SLC8A1, SMARCB1, SMN1, SMO, SMTN, SNAI1,
SNAP25, SNCA, SNX1, SNX4, SNX8, SOCS1, SOCS3, SOD1, SOD2, SOD3, SP1, SPA17, SPAST, SPATA17, SPG11, SPINK1, SPP1, SPRED1, SQSTM1, SRD5A2, SRR, SSB, STAT1, STAT3, STAT4,
STAT5B, STC1, STH, STK11, STX1A, SULT1A3, SUPV3L1, SYCP3, SYK, TAAR1, TAC3, TACR3, TAP1, TAP2, TARDBP, TBX3, TCF7L2, TCN2, TDG, TECTA, TERT, TET2, TF, TFPI, TFPI2,
TFR2, TG, TGFB1, TGFBR2, TGM1, THAP1, THBS2, TIMP2, TIMP3, TIRAP, TLR2, TLR3, TLR4, TLR5, TLR6, TLR7, TLR8, TLR9, TMLHE, TMPRSS2, TNF, TNFAIP3, TNFRSF11B, TNFRSF1A, TNFRSF1B,
TNFRSF4, TNFSF12, TNFSF13B, TNP1, TNXB, TOP2A, TOP3B, TOR1A, TOX3, TP53, TP63, TP73, TPH1, TPH2, TPMT, TPO, TRA, TRAF1, TRBV20-1, TRPV1, TSC1, TSC2, TSHR, TTK, TTR,
TXN, TYMS, TYR, TYRP1, U2AF1, UBE3A, UGT1A1, UGT1A4, UGT1A7, UGT1A8, ULK1, USP9Y, UTS2, VAPB, VCAM1, VDR, VEGFA, VHL, VIM, VKORC1, VPS13B, VWF, WFS1, WIF1, WRN,
WT1, XG, XPA, XPC, XRCC1, XRCC3, XRCC5, XRCC6, ZFYVE26, ZNF469, ZNF699

Set: frequency
